Wolfram Syndrome 1
Homo sapiens, DisGeNET, all sources

UMLS: C4551693
Class: Disease or Syndrome

Score 0.3 or more (1):
WFS1

Score below 0.1, mostly text-mined (8):
ATP2B2 ITPR1 ITPR3 POMC TH UCN SYVN1 CISD2
